microRNA set: Taf7l
Species: Mus musculus
Database: miEAA, TransmiR Transcription factors precursor

microRNAs (301):
mmu-let-7b mmu-let-7c-2 mmu-let-7g mmu-let-7i mmu-mir-101b mmu-mir-101c mmu-mir-103-1 mmu-mir-103-2 mmu-mir-106b mmu-mir-107 mmu-mir-1191b mmu-mir-12180 mmu-mir-12181 mmu-mir-12185 mmu-mir-12186 mmu-mir-12187 mmu-mir-12191 mmu-mir-12192 mmu-mir-12193 mmu-mir-12194 mmu-mir-12197 mmu-mir-12201 mmu-mir-125b-2 mmu-mir-126a mmu-mir-128-1
mmu-mir-1291 mmu-mir-1306 mmu-mir-145a mmu-mir-147 mmu-mir-148a mmu-mir-151 mmu-mir-152 mmu-mir-15a mmu-mir-15b mmu-mir-16-1 mmu-mir-16-2 mmu-mir-1843a mmu-mir-1843b mmu-mir-186 mmu-mir-1893 mmu-mir-1894 mmu-mir-1898 mmu-mir-1903 mmu-mir-191 mmu-mir-1927 mmu-mir-1929 mmu-mir-1930 mmu-mir-1931 mmu-mir-1932 mmu-mir-1934
mmu-mir-1936 mmu-mir-1938 mmu-mir-194-1 mmu-mir-1943 mmu-mir-1945 mmu-mir-1946b mmu-mir-1947 mmu-mir-1950 mmu-mir-1960 mmu-mir-1962 mmu-mir-1966 mmu-mir-1967 mmu-mir-1968 mmu-mir-1970b mmu-mir-1970c mmu-mir-1981 mmu-mir-1982 mmu-mir-207 mmu-mir-210 mmu-mir-215 mmu-mir-219a-1 mmu-mir-219c mmu-mir-22 mmu-mir-25 mmu-mir-26a-1
mmu-mir-26b mmu-mir-28a mmu-mir-290b mmu-mir-292b mmu-mir-29b-2 mmu-mir-29c mmu-mir-3057 mmu-mir-3064 mmu-mir-3065 mmu-mir-3066 mmu-mir-3068 mmu-mir-3069 mmu-mir-3076 mmu-mir-3077 mmu-mir-3081 mmu-mir-3084-1 mmu-mir-3084-2 mmu-mir-3086 mmu-mir-3089 mmu-mir-3091 mmu-mir-3093 mmu-mir-3094 mmu-mir-3095 mmu-mir-3098 mmu-mir-30c-1
mmu-mir-30d mmu-mir-30e mmu-mir-3103 mmu-mir-3109 mmu-mir-32 mmu-mir-320 mmu-mir-33 mmu-mir-338 mmu-mir-339 mmu-mir-342 mmu-mir-3473d mmu-mir-3473e mmu-mir-3473g mmu-mir-3474 mmu-mir-34b mmu-mir-34c mmu-mir-3535 mmu-mir-3618 mmu-mir-365-2 mmu-mir-3971 mmu-mir-423 mmu-mir-425 mmu-mir-491 mmu-mir-497b mmu-mir-499
mmu-mir-5104b mmu-mir-5113 mmu-mir-5118 mmu-mir-5121 mmu-mir-5122 mmu-mir-5125 mmu-mir-5129 mmu-mir-5131 mmu-mir-5133 mmu-mir-5134 mmu-mir-5615-1 mmu-mir-5618 mmu-mir-5619 mmu-mir-5621 mmu-mir-5624 mmu-mir-5627 mmu-mir-5710 mmu-mir-574 mmu-mir-598 mmu-mir-6236 mmu-mir-6345 mmu-mir-6359 mmu-mir-6369 mmu-mir-6371 mmu-mir-6387
mmu-mir-6391 mmu-mir-6394 mmu-mir-6399 mmu-mir-6400 mmu-mir-6418 mmu-mir-6540 mmu-mir-6715 mmu-mir-6769b mmu-mir-677 mmu-mir-686 mmu-mir-687 mmu-mir-6898 mmu-mir-6900 mmu-mir-6902 mmu-mir-6904 mmu-mir-6905 mmu-mir-6911 mmu-mir-6912 mmu-mir-6913 mmu-mir-6919 mmu-mir-692-1 mmu-mir-6920 mmu-mir-6926 mmu-mir-6928 mmu-mir-6929
mmu-mir-693 mmu-mir-6930 mmu-mir-6932 mmu-mir-6934 mmu-mir-6938 mmu-mir-6942 mmu-mir-6943 mmu-mir-6946 mmu-mir-6948 mmu-mir-695 mmu-mir-6950 mmu-mir-6951 mmu-mir-6952 mmu-mir-6953 mmu-mir-6955 mmu-mir-6958 mmu-mir-6959 mmu-mir-6962 mmu-mir-6965 mmu-mir-6966 mmu-mir-6967-1 mmu-mir-6968 mmu-mir-697 mmu-mir-6975 mmu-mir-6977
mmu-mir-6978 mmu-mir-6979 mmu-mir-6984 mmu-mir-6986 mmu-mir-6990 mmu-mir-6991 mmu-mir-6994 mmu-mir-6996 mmu-mir-6997 mmu-mir-6998 mmu-mir-7004 mmu-mir-7005 mmu-mir-7006 mmu-mir-7009 mmu-mir-701 mmu-mir-7011 mmu-mir-7012 mmu-mir-7015 mmu-mir-7016 mmu-mir-7017 mmu-mir-7019 mmu-mir-702 mmu-mir-7021 mmu-mir-7024 mmu-mir-7025
mmu-mir-7026 mmu-mir-7027 mmu-mir-7028 mmu-mir-7029 mmu-mir-7031 mmu-mir-7033 mmu-mir-7036a mmu-mir-7036b mmu-mir-7039 mmu-mir-7042 mmu-mir-7043 mmu-mir-7045 mmu-mir-7049 mmu-mir-7051 mmu-mir-7054 mmu-mir-7055 mmu-mir-7059 mmu-mir-7065 mmu-mir-7067 mmu-mir-7068 mmu-mir-7069 mmu-mir-7072 mmu-mir-7073 mmu-mir-7075 mmu-mir-7077
mmu-mir-7078 mmu-mir-7079 mmu-mir-708 mmu-mir-7082 mmu-mir-7083 mmu-mir-7084 mmu-mir-709 mmu-mir-7090 mmu-mir-7119 mmu-mir-719 mmu-mir-7212 mmu-mir-7214 mmu-mir-7216 mmu-mir-7219 mmu-mir-7227 mmu-mir-7235 mmu-mir-7237 mmu-mir-760 mmu-mir-761 mmu-mir-7647 mmu-mir-7648 mmu-mir-7650 mmu-mir-7654 mmu-mir-7655 mmu-mir-7659
mmu-mir-7663 mmu-mir-7665 mmu-mir-7666 mmu-mir-7667 mmu-mir-7669 mmu-mir-7670 mmu-mir-7671 mmu-mir-7675 mmu-mir-7682 mmu-mir-7687 mmu-mir-7a-1 mmu-mir-7b mmu-mir-8090 mmu-mir-8092 mmu-mir-8093 mmu-mir-8094 mmu-mir-8096 mmu-mir-8097 mmu-mir-8105 mmu-mir-8106 mmu-mir-8111 mmu-mir-8112 mmu-mir-8120 mmu-mir-877 mmu-mir-9-1
mmu-mir-93
